Organism: Homo sapiens
Source: Enrichr library DisGeNET
Set type: genes associated with a disease
Resource: https://www.disgenet.org

Genes (42):
- AGFG1 (ArfGAP with FG repeats 1)
- ATM (ATM serine/threonine kinase)
- BCR (BCR activator of RhoGEF and GTPase)
- BMI1 (BMI1 proto-oncogene, polycomb ring finger)
- CBX7 (chromobox 7)
- CDK4 (cyclin dependent kinase 4)
- CDK5RAP3 (CDK5 regulatory subunit associated protein 3)
- CDKN2A (cyclin dependent kinase inhibitor 2A)
- CDKN2B (cyclin dependent kinase inhibitor 2B)
- COMMD3-BMI1 (COMMD3-BMI1 readthrough)
- COPD (Pulmonary disease, chronic obstructive, severe early-onset)
- DMP1 (dentin matrix acidic phosphoprotein 1)
- FOXM1 (forkhead box M1)
- HUWE1 (HECT, UBA and WWE domain containing E3 ubiquitin protein ligase 1)
- IDH1 (isocitrate dehydrogenase (NADP(+)) 1)
- IGF1R (insulin like growth factor 1 receptor)
- IGFBP2 (insulin like growth factor binding protein 2)
- IL10 (interleukin 10)
- IL2RG (interleukin 2 receptor subunit gamma)
- IL6 (interleukin 6)
- LINC01194 (long independently transcribed non-coding RNA 1194)
- MBL2 (mannose binding lectin 2)
- MDM2 (MDM2 proto-oncogene)
- MUC1 (mucin 1, cell surface associated)
- NOTCH1 (notch receptor 1)
- NPM1 (nucleophosmin 1)
- PARP1 (poly(ADP-ribose) polymerase 1)
- PTEN (phosphatase and tensin homolog)
- RARB (retinoic acid receptor beta)
- RASSF1 (Ras association domain family member 1)
- RUNX1 (RUNX family transcription factor 1)
- RUNX1T1 (RUNX1 partner transcriptional co-repressor 1)
- SFTPA2 (surfactant protein A2)
- SHH (sonic hedgehog signaling molecule)
- TBX2 (T-box transcription factor 2)
- TBX3 (T-box transcription factor 3)
- TCHP (trichoplein keratin filament binding)
- TP53 (tumor protein p53)
- TSC1 (TSC complex subunit 1)
- TWIST1 (twist family bHLH transcription factor 1)
- VEGFA (vascular endothelial growth factor A)
- WDTC1 (WD and tetratricopeptide repeats 1)

Gene list: Acute respiratory failure
